IRX3 (Homo sapiens): relations recorded in curated interaction databases

IRX3 interacts with HSCB (IntAct) [PMID 24606901]; TNIP2 (BioGRID) [PMID 27609421].